Compound: profenamine
Species: Homo sapiens
Database: Probes & Drugs

Targets (33):
- MAPT (microtubule associated protein tau): biochemical pActivity 4.72
- HRH1 (histamine receptor H1): modulator
- TP53 (tumor protein p53): biochemical pActivity 4.6
- ALOX12 (arachidonate 12-lipoxygenase, 12S type): biochemical pActivity 4.93
- SLC6A2 (solute carrier family 6 member 2): biochemical pActivity 4.85
- BCHE (butyrylcholinesterase): biochemical pActivity 7.7
- ALDH1A1 (aldehyde dehydrogenase 1 family member A1): biochemical pActivity 4.8
- CYP2D6 (cytochrome P450 family 2 subfamily D member 6 (gene/pseudogene)): biochemical pActivity 6.8
- SLC6A4 (solute carrier family 6 member 4): biochemical pActivity 4.71
- CYP1A2 (cytochrome P450 family 1 subfamily A member 2): biochemical pActivity 6.3
- FTL (ferritin light chain): biochemical pActivity 5.0
- ADRA2A (adrenoceptor alpha 2A): biochemical pActivity 5.17
- HPGD (15-hydroxyprostaglandin dehydrogenase): biochemical pActivity 4.8
- HTR1A (5-hydroxytryptamine receptor 1A): biochemical pActivity 5.32
- OPRM1 (opioid receptor mu 1): biochemical pActivity 5.54
- ALOX15 (arachidonate 15-lipoxygenase): biochemical pActivity 4.75
- HRH3 (histamine receptor H3): biochemical pActivity 4.77
- CHRM1 (cholinergic receptor muscarinic 1): antagonist; biochemical pActivity 8.51; cellular pActivity 7.44; drug target
- DRD1 (dopamine receptor D1): biochemical pActivity 5.27
- HSD17B10 (hydroxysteroid 17-beta dehydrogenase 10): biochemical pActivity 4.8
- ACHE (acetylcholinesterase (Yt blood group)): biochemical pActivity 5.56
- RORC (RAR related orphan receptor C): biochemical pActivity 4.95
- HIF1A (hypoxia inducible factor 1 subunit alpha): biochemical pActivity 5.4
- ADRA1A (adrenoceptor alpha 1A): cellular pActivity 5.48
- MAPK1 (mitogen-activated protein kinase 1): biochemical pActivity 4.45
- CYP3A4 (cytochrome P450 family 3 subfamily A member 4): biochemical pActivity 4.6
- GRIN3A (glutamate ionotropic receptor NMDA type subunit 3A): antagonist
- SLC22A1 (solute carrier family 22 member 1): cellular pActivity 4.69
- MAOA (monoamine oxidase A): biochemical pActivity 4.6
- DRD3 (dopamine receptor D3): biochemical pActivity 5.63
- CHRM2 (cholinergic receptor muscarinic 2): antagonist; biochemical pActivity 7.34
- KDM4E (lysine demethylase 4E): biochemical pActivity 4.78
- KCNH2 (potassium voltage-gated channel subfamily H member 2): biochemical pActivity 5.0
